fermentative metabolism: absent (antimycin A)
Saccharomyces cerevisiae S288C, Saccharomyces Genome Database phenotype annotations

Parent terms: is a fermentative metabolism: absent

Genes whose perturbation gives this phenotype (1):
- PDC1 (indolepyruvate decarboxylase 1): reduction of function, heterozygous diploid, antimycin A is a respiration inhibitor PMID:2568187
